LOC100506178
Homo sapiens, LncTarD

Positively regulated targets (1):
- BMP2 (bone morphogenetic protein 2): Osteogenic differentiation, ceRNA(miR-214-5p), cell differentiation; PMID 32328347
